Organism: Homo sapiens
Source: TransmiR v3, ChIP-seq

Level 1: binding at a predicted promoter (316):
hsa-let-7a-2 hsa-let-7a-3 hsa-let-7b hsa-mir-100 hsa-mir-101-1 hsa-mir-10392 hsa-mir-10393 hsa-mir-10394 hsa-mir-10395 hsa-mir-10396a hsa-mir-10397 hsa-mir-10398 hsa-mir-10400 hsa-mir-10525 hsa-mir-10526 hsa-mir-10a hsa-mir-11399 hsa-mir-11400 hsa-mir-11401 hsa-mir-1183 hsa-mir-1184-1 hsa-mir-1200 hsa-mir-12118 hsa-mir-12119 hsa-mir-12120
hsa-mir-12124 hsa-mir-12126 hsa-mir-12127 hsa-mir-12130 hsa-mir-12136 hsa-mir-1225 hsa-mir-1226 hsa-mir-1228 hsa-mir-1234 hsa-mir-1237 hsa-mir-1249 hsa-mir-125b-1 hsa-mir-1271 hsa-mir-128-1 hsa-mir-129-2 hsa-mir-1302-10 hsa-mir-1302-2 hsa-mir-1302-3 hsa-mir-141 hsa-mir-144 hsa-mir-146b hsa-mir-1470 hsa-mir-151a hsa-mir-152 hsa-mir-153-1
hsa-mir-1538 hsa-mir-15a hsa-mir-16-1 hsa-mir-181c hsa-mir-181d hsa-mir-1827 hsa-mir-1843 hsa-mir-185 hsa-mir-192 hsa-mir-193b hsa-mir-194-2 hsa-mir-195 hsa-mir-196a-1 hsa-mir-197 hsa-mir-200c hsa-mir-21 hsa-mir-219a-1 hsa-mir-23b hsa-mir-24-1 hsa-mir-2467 hsa-mir-2682 hsa-mir-26b hsa-mir-27b hsa-mir-28 hsa-mir-29b-2
hsa-mir-29c hsa-mir-3122 hsa-mir-3127 hsa-mir-3128 hsa-mir-3132 hsa-mir-3133 hsa-mir-3135a hsa-mir-3137 hsa-mir-3139 hsa-mir-3143 hsa-mir-3155a hsa-mir-3158-2 hsa-mir-3178 hsa-mir-3179-2 hsa-mir-3179-3 hsa-mir-3180-1 hsa-mir-3180-2 hsa-mir-3180-3 hsa-mir-3180-4 hsa-mir-3180-5 hsa-mir-3183 hsa-mir-3184 hsa-mir-3188 hsa-mir-3190 hsa-mir-3194
hsa-mir-3200 hsa-mir-330 hsa-mir-335 hsa-mir-339 hsa-mir-33b hsa-mir-340 hsa-mir-342 hsa-mir-3605 hsa-mir-3613 hsa-mir-3619 hsa-mir-3648-2 hsa-mir-3649 hsa-mir-365a hsa-mir-3661 hsa-mir-3665 hsa-mir-3671 hsa-mir-3677 hsa-mir-3678 hsa-mir-3679 hsa-mir-3688-1 hsa-mir-3688-2 hsa-mir-371b hsa-mir-3907 hsa-mir-3913-1 hsa-mir-3913-2
hsa-mir-3921 hsa-mir-3928 hsa-mir-3975 hsa-mir-3978 hsa-mir-4252 hsa-mir-4256 hsa-mir-4271 hsa-mir-4276 hsa-mir-4282 hsa-mir-4284 hsa-mir-4289 hsa-mir-4316 hsa-mir-4420 hsa-mir-4427 hsa-mir-4437 hsa-mir-4440 hsa-mir-4441 hsa-mir-4442 hsa-mir-4444-2 hsa-mir-4449 hsa-mir-4473 hsa-mir-4474 hsa-mir-4477a hsa-mir-4484 hsa-mir-4492
hsa-mir-4496 hsa-mir-4499 hsa-mir-449a hsa-mir-449b hsa-mir-449c hsa-mir-4516 hsa-mir-451a hsa-mir-4521 hsa-mir-4522 hsa-mir-4526 hsa-mir-4530 hsa-mir-4632 hsa-mir-4635 hsa-mir-4638 hsa-mir-4645 hsa-mir-4659b hsa-mir-4660 hsa-mir-4664 hsa-mir-4666a hsa-mir-4667 hsa-mir-4669 hsa-mir-4672 hsa-mir-4674 hsa-mir-4677 hsa-mir-4678
hsa-mir-4690 hsa-mir-4696 hsa-mir-4710 hsa-mir-4712 hsa-mir-4726 hsa-mir-4731 hsa-mir-4732 hsa-mir-4736 hsa-mir-4739 hsa-mir-4746 hsa-mir-4754 hsa-mir-4757 hsa-mir-4761 hsa-mir-4762 hsa-mir-4763 hsa-mir-4772 hsa-mir-4784 hsa-mir-4797 hsa-mir-4800 hsa-mir-4803 hsa-mir-497 hsa-mir-4999 hsa-mir-5004 hsa-mir-508 hsa-mir-5087
hsa-mir-5092 hsa-mir-5093 hsa-mir-5186 hsa-mir-5188 hsa-mir-5190 hsa-mir-5194 hsa-mir-548aa-2 hsa-mir-548ac hsa-mir-548al hsa-mir-548ay hsa-mir-548d-2 hsa-mir-548o hsa-mir-548s hsa-mir-548v hsa-mir-5581 hsa-mir-564 hsa-mir-568 hsa-mir-5684 hsa-mir-5693 hsa-mir-5696 hsa-mir-5698 hsa-mir-5703 hsa-mir-5708 hsa-mir-571 hsa-mir-5787
hsa-mir-582 hsa-mir-6068 hsa-mir-6073 hsa-mir-6077 hsa-mir-6081 hsa-mir-6089-1 hsa-mir-613 hsa-mir-6132 hsa-mir-615 hsa-mir-619 hsa-mir-626 hsa-mir-632 hsa-mir-635 hsa-mir-639 hsa-mir-6504 hsa-mir-6505 hsa-mir-6510 hsa-mir-6511a-2 hsa-mir-6513 hsa-mir-652 hsa-mir-6529 hsa-mir-659 hsa-mir-663a hsa-mir-670 hsa-mir-671
hsa-mir-6717 hsa-mir-6721 hsa-mir-6731 hsa-mir-6732 hsa-mir-6737 hsa-mir-6746 hsa-mir-6752 hsa-mir-6755 hsa-mir-6769a hsa-mir-6769b hsa-mir-6770-2 hsa-mir-6771 hsa-mir-6772 hsa-mir-6777 hsa-mir-6780a hsa-mir-6784 hsa-mir-6785 hsa-mir-6796 hsa-mir-6797 hsa-mir-6799 hsa-mir-6800 hsa-mir-6810 hsa-mir-6811 hsa-mir-6813 hsa-mir-6823
hsa-mir-6825 hsa-mir-6827 hsa-mir-6829 hsa-mir-6834 hsa-mir-6843 hsa-mir-6846 hsa-mir-6859-2 hsa-mir-6864 hsa-mir-6865 hsa-mir-6871 hsa-mir-6872 hsa-mir-6883 hsa-mir-7-1 hsa-mir-7-3 hsa-mir-7112 hsa-mir-7151 hsa-mir-7152 hsa-mir-7153 hsa-mir-7157 hsa-mir-7159 hsa-mir-759 hsa-mir-760 hsa-mir-769 hsa-mir-7844 hsa-mir-7846
hsa-mir-7854 hsa-mir-7973-2 hsa-mir-7976 hsa-mir-7978 hsa-mir-8055 hsa-mir-8074 hsa-mir-8075 hsa-mir-8083 hsa-mir-8085 hsa-mir-8485 hsa-mir-874 hsa-mir-9-2 hsa-mir-922 hsa-mir-92b hsa-mir-940 hsa-mir-9898

Level 2: binding at a promoter supported by high-throughput data (410):
hsa-mir-3611, hsa-mir-6886, hsa-mir-3181, hsa-mir-3667, hsa-mir-548d-1, hsa-mir-5187, hsa-mir-4781, hsa-mir-5089, hsa-mir-3942, hsa-mir-7855, hsa-mir-625, hsa-mir-6719, hsa-mir-6780b, hsa-mir-616, hsa-mir-4498, hsa-mir-550a-2, hsa-mir-941-3, hsa-mir-3165, hsa-mir-6844, hsa-mir-320b-2, hsa-mir-3064, hsa-mir-636, hsa-mir-181b-2, hsa-mir-95, hsa-mir-647,
hsa-mir-1292, hsa-mir-554, hsa-mir-3146, hsa-mir-6133, hsa-mir-5690, hsa-mir-4688, hsa-mir-6509, hsa-mir-6727, hsa-mir-620, hsa-mir-6751, hsa-mir-93, hsa-mir-6501, hsa-mir-544b, hsa-mir-4644, hsa-mir-5010, hsa-mir-6779, hsa-mir-6819, hsa-mir-4444-1, hsa-mir-6850, hsa-mir-939, hsa-mir-3198-2, hsa-mir-6801, hsa-mir-6882, hsa-mir-6502, hsa-mir-4258,
hsa-mir-4519, hsa-mir-4653, hsa-mir-1296, hsa-mir-550a-1, hsa-mir-4504, hsa-mir-6728, hsa-mir-3655, hsa-mir-3917, hsa-mir-7161, hsa-mir-1293, hsa-mir-4452, hsa-mir-6794, hsa-mir-7106, hsa-mir-6786, hsa-mir-1244-1, hsa-mir-584, hsa-mir-6070, hsa-mir-191, hsa-mir-4749, hsa-mir-4721, hsa-mir-1227, hsa-mir-4263, hsa-mir-6879, hsa-mir-4793, hsa-mir-148b,
hsa-mir-3130-2, hsa-mir-3684, hsa-mir-4750, hsa-mir-3912, hsa-mir-6506, hsa-mir-4517, hsa-mir-301b, hsa-mir-4647, hsa-mir-3680-2, hsa-mir-6514, hsa-mir-25, hsa-mir-548e, hsa-mir-5006, hsa-mir-4511, hsa-mir-486-1, hsa-mir-5706, hsa-mir-5094, hsa-mir-4743, hsa-mir-3140, hsa-mir-1289-1, hsa-mir-6847, hsa-mir-324, hsa-mir-187, hsa-mir-623, hsa-mir-1307,
hsa-mir-1343, hsa-mir-30b, hsa-mir-6803, hsa-mir-3662, hsa-mir-629, hsa-mir-3163, hsa-mir-1281, hsa-mir-1255b-2, hsa-mir-491, hsa-mir-6805, hsa-mir-4659a, hsa-mir-6511b-2, hsa-mir-425, hsa-mir-548ar, hsa-mir-6079, hsa-mir-3150a, hsa-mir-937, hsa-mir-6729, hsa-mir-4745, hsa-mir-1233-2, hsa-mir-5001, hsa-mir-4685, hsa-mir-941-2, hsa-mir-3160-1, hsa-mir-181b-1,
hsa-mir-361, hsa-mir-933, hsa-mir-3607, hsa-mir-4453, hsa-mir-101-2, hsa-mir-553, hsa-mir-4753, hsa-mir-4459, hsa-mir-4515, hsa-mir-640, hsa-mir-32, hsa-mir-7109, hsa-mir-6726, hsa-mir-6848, hsa-mir-103a-2, hsa-mir-7641-2, hsa-mir-4730, hsa-mir-4525, hsa-mir-30e, hsa-mir-3176, hsa-mir-5695, hsa-mir-3929, hsa-mir-744, hsa-mir-1304, hsa-mir-6875,
hsa-mir-30d, hsa-mir-6511a-1, hsa-mir-600, hsa-mir-4779, hsa-mir-6776, hsa-mir-3158-1, hsa-mir-6770-1, hsa-let-7g, hsa-mir-2110, hsa-mir-6516, hsa-mir-4639, hsa-mir-4774, hsa-mir-642a, hsa-mir-6826, hsa-mir-6840, hsa-mir-3651, hsa-mir-555, hsa-mir-4738, hsa-mir-1302-5, hsa-mir-5588, hsa-mir-4707, hsa-mir-4706, hsa-mir-588, hsa-mir-5584, hsa-mir-6862-2,
hsa-mir-1322, hsa-mir-3136, hsa-mir-4723, hsa-mir-3153, hsa-mir-3654, hsa-mir-941-5, hsa-mir-301a, hsa-mir-6874, hsa-mir-6511b-1, hsa-mir-6084, hsa-mir-3656, hsa-mir-6742, hsa-mir-6817, hsa-mir-6849, hsa-mir-4435-1, hsa-mir-6885, hsa-mir-5692b, hsa-mir-5090, hsa-mir-1273c, hsa-mir-4461, hsa-mir-6804, hsa-mir-1909, hsa-mir-3115, hsa-mir-6778, hsa-mir-4646,
hsa-mir-106b, hsa-mir-6881, hsa-mir-3177, hsa-mir-6856, hsa-mir-1294, hsa-mir-499a, hsa-let-7i, hsa-mir-4482, hsa-mir-4786, hsa-mir-1180, hsa-mir-4796, hsa-mir-4434, hsa-mir-1303, hsa-mir-1236, hsa-mir-7150, hsa-mir-3134, hsa-mir-569, hsa-mir-4306, hsa-mir-8072, hsa-mir-601, hsa-mir-130b, hsa-mir-5091, hsa-mir-103a-1, hsa-mir-612, hsa-mir-6741,
hsa-mir-6832, hsa-mir-6793, hsa-mir-7705, hsa-mir-762, hsa-mir-3192, hsa-mir-6781, hsa-mir-4642, hsa-mir-1825, hsa-mir-6806, hsa-mir-5697, hsa-mir-30c-1, hsa-mir-4503, hsa-mir-6762, hsa-mir-33a, hsa-mir-4663, hsa-mir-5088, hsa-mir-455, hsa-mir-3157, hsa-mir-3610, hsa-mir-4729, hsa-mir-6895, hsa-mir-6836, hsa-mir-664a, hsa-mir-1288, hsa-mir-6852,
hsa-mir-4467, hsa-mir-661, hsa-mir-4435-2, hsa-mir-6821, hsa-mir-3909, hsa-mir-1238, hsa-mir-4651, hsa-mir-3199-2, hsa-mir-548f-3, hsa-mir-181a-1, hsa-mir-627, hsa-mir-6789, hsa-mir-6862-1, hsa-mir-6878, hsa-mir-2909, hsa-mir-548a-3, hsa-mir-6783, hsa-mir-4326, hsa-mir-877, hsa-mir-6833, hsa-mir-6515, hsa-mir-4469, hsa-mir-6855, hsa-mir-3179-4, hsa-mir-6759,
hsa-mir-378d-2, hsa-let-7f-1, hsa-mir-4804, hsa-mir-1233-1, hsa-mir-3189, hsa-mir-583, hsa-mir-6753, hsa-mir-3162, hsa-mir-3179-1, hsa-mir-3121, hsa-mir-638, hsa-mir-6790, hsa-mir-4512, hsa-mir-22, hsa-mir-1278, hsa-mir-6866, hsa-mir-4714, hsa-mir-2276, hsa-mir-607, hsa-mir-4751, hsa-mir-6889, hsa-mir-6859-3, hsa-mir-454, hsa-mir-6877, hsa-mir-98,
hsa-mir-6853, hsa-mir-6508, hsa-mir-6512, hsa-mir-3680-1, hsa-mir-643, hsa-mir-548o-2, hsa-mir-6859-1, hsa-mir-1290, hsa-mir-6816, hsa-mir-1254-1, hsa-mir-1914, hsa-mir-548at, hsa-mir-4775, hsa-mir-3652, hsa-mir-1976, hsa-mir-6798, hsa-mir-4458, hsa-mir-1287, hsa-let-7d, hsa-mir-6758, hsa-mir-4771-2, hsa-mir-210, hsa-mir-1284, hsa-mir-4655, hsa-mir-186,
hsa-mir-5587, hsa-mir-2278, hsa-mir-4727, hsa-mir-630, hsa-mir-624, hsa-mir-4748, hsa-mir-1229, hsa-mir-4470, hsa-mir-6835, hsa-mir-3125, hsa-mir-591, hsa-mir-586, hsa-mir-148a, hsa-mir-548l, hsa-mir-548an, hsa-mir-590, hsa-mir-6837, hsa-let-7f-2, hsa-mir-6831, hsa-mir-1181, hsa-mir-5047, hsa-mir-181a-2, hsa-mir-6743, hsa-mir-7111, hsa-mir-6858,
hsa-mir-6822, hsa-mir-941-4, hsa-mir-6861, hsa-mir-4777, hsa-mir-1539, hsa-mir-761, hsa-let-7a-1, hsa-mir-6775, hsa-mir-593, hsa-mir-648, hsa-mir-597, hsa-mir-1913, hsa-mir-326, hsa-mir-423, hsa-mir-579, hsa-mir-6770-3, hsa-mir-4448, hsa-mir-4720, hsa-mir-611, hsa-mir-6869, hsa-mir-320a, hsa-mir-580, hsa-mir-1302-11, hsa-mir-3691, hsa-mir-4744,
hsa-mir-658, hsa-mir-3614, hsa-mir-142, hsa-mir-621, hsa-mir-6894, hsa-mir-558, hsa-mir-609, hsa-mir-4657, hsa-mir-5009, hsa-mir-4485, hsa-mir-637, hsa-mir-6125, hsa-mir-4782, hsa-mir-4695, hsa-mir-140, hsa-mir-1248, hsa-mir-6739, hsa-mir-7706, hsa-mir-4523, hsa-mir-4292, hsa-mir-598, hsa-mir-6766, hsa-mir-4673, hsa-mir-6802, hsa-mir-1253,
hsa-mir-943, hsa-mir-4641, hsa-mir-581, hsa-mir-1273d, hsa-mir-4741, hsa-mir-484, hsa-mir-628, hsa-mir-941-1, hsa-mir-6748, hsa-mir-548aw

Transcription factor: NFE2 (nuclear factor, erythroid 2)
